Organism: Xenopus tropicalis
Source: Alliance of Genome Resources disease annotations
Evidence codes: IEA electronic annotation

Associated genes (1):
- samd12 (sterile alpha motif domain containing 12): implicated via orthology, IEA based on SAMD12 (Hsa)

Disease: familial adult myoclonic epilepsy 1
A familial adult myoclonic epilepsy that has material basis in a heterozygous 5-bp repeat expansion in the SAMD12 gene on chromosome 8q24.11-q24.12.
Identifier: DOID:0111690
Synonyms: BAFME1; benign adult familial myoclonic epilepsy 1; benign adult familial myoclonic epilepsy, type 1; FAME1; familial cortical myoclonic tremor and epilepsy 1; familial cortical myoclonic tremor with epilepsy
Parent terms: is a autosomal dominant disease; is a familial adult myoclonic epilepsy
